# Human rhinovirus B6 2A (P2-A)

Organism: Homo sapiens
Source: Enrichr library Virus-Host PPI P-HIPSTer 2020
Set type: human proteins that interact, or are predicted to interact, with a virus or viral protein
Resource: http://phipster.org/

Genes (15):
- YWHAQ (tyrosine 3-monooxygenase/tryptophan 5-monooxygenase activation protein theta)
- SFN (stratifin)
- NPM1 (nucleophosmin 1)
- SRC (SRC proto-oncogene, non-receptor tyrosine kinase)
- YWHAZ (tyrosine 3-monooxygenase/tryptophan 5-monooxygenase activation protein zeta)
- YWHAH (tyrosine 3-monooxygenase/tryptophan 5-monooxygenase activation protein eta)
- YWHAE (tyrosine 3-monooxygenase/tryptophan 5-monooxygenase activation protein epsilon)
- GRB2 (growth factor receptor bound protein 2)
- FN1 (fibronectin 1)
- ARHGEF4 (Rho guanine nucleotide exchange factor 4)
- STAT3 (signal transducer and activator of transcription 3)
- YWHAG (tyrosine 3-monooxygenase/tryptophan 5-monooxygenase activation protein gamma)
- SUMO2 (small ubiquitin like modifier 2)
- YWHAB (tyrosine 3-monooxygenase/tryptophan 5-monooxygenase activation protein beta)
- STAT1 (signal transducer and activator of transcription 1)
